cardiac muscle tissue morphogenesis (GO:0055008)
Rattus norvegicus, miEAA, GO Annotations indirect mature

microRNAs (2):
rno-miR-34a-5p, rno-miR-34a-3p
